Retina, Brain
Homo sapiens, singleCellBase

Papers: Electrophysiological Maturation of Cerebral Organoids Correlates with Dynamic Morphological and Cellular Development
Tissue: Brain

Markers, PMID 32976764 (6):
CRABP1 FOXG1 LHX2 MAP2 RAX TULP1
